cystic kidney disease
Xenopus tropicalis, Alliance of Genome Resources disease annotations

A kidney disease that is characterized by the formation of cysts (fluid-filled sacs) in and around the kidney.

Identifier: DOID:2975
Synonyms: cystic kidney; cystic kidney diseases; cystic kidneys; Cystic Renal Disease
Parent terms: is a kidney disease
Child terms with annotated genes: Senior-Loken syndrome (9); renal-hepatic-pancreatic dysplasia (2); autosomal dominant tubulointerstitial kidney disease 1 (7); Meckel syndrome 12 (1); polycystic kidney disease (101); Joubert syndrome 1 (6); Joubert Syndrome 2 (1); Joubert syndrome 4 (4); Joubert syndrome 7 (1); renal cysts and diabetes syndrome (1); ventriculomegaly - cystic kidney disease (1); cystic renal dysplasia (1); nephronophthisis (28); Multicystic Dysplastic Kidney (4)
Evidence codes: IEA electronic annotation

Associated genes (15):
- rpgrip1l (RPGRIP1-like): implicated via orthology, IEA based on RPGRIP1L (Hsa)
- ephb4 (EPH receptor B4): implicated via orthology, IEA based on Ephb4 (Mmu)
- bicc1 (BicC family RNA binding protein 1): implicated via orthology, IEA based on BicC (Dme), Bicc1 (Mmu)
- bmp4 (bone morphogenetic protein 4): implicated via orthology, IEA based on BMP4 (Hsa)
- dnm2 (dynamin 2): implicated via orthology, IEA based on Dnm2 (Mmu)
- LOC100486474 (meckelin): implicated via orthology, IEA based on Tmem67 (Mmu)
- cep290 (centrosomal protein 290): implicated via orthology, IEA based on Cep290 (Mmu)
- ttc21b (tetratricopeptide repeat domain 21B): implicated via orthology, IEA based on Ttc21b (Mmu)
- tmem67 (transmembrane protein 67): implicated via orthology, IEA based on Tmem67 (Mmu)
- ift172 (intraflagellar transport 172): implicated via orthology, IEA based on ift172 (Dre)
- slit2 (slit guidance ligand 2): implicated via orthology, IEA based on Slit2 (Mmu)
- lama5 (laminin subunit alpha 5): implicated via orthology, IEA based on Lama5 (Mmu)
- myc (MYC proto-oncogene, bHLH transcription factor): implicated via orthology, IEA based on MYC (Hsa)
- robo1 (roundabout guidance receptor 1): implicated via orthology, IEA based on Robo1 (Mmu)
- pdgfa (platelet derived growth factor subunit A): marker via orthology, IEA based on PDGFA (Hsa)

Further genes annotated to more specific terms (135):
pik3ca, dnaaf1, pla2g4a, tsc1, gfer, LOC100497762, becn1, mmp9.2, ttc21a, lats1, ift140, pkd1, bglap, dzip1l, b9d1, wwtr1, alg9, c2, mtor, ctsb, sdccag8, LOC101731958, XB5863530, nphp1, hdac6,
akt1, kif14, edn1, pkd1l2, cyp4b1, LOC100491968, LOC116407809, c9, tnc, pkhd1, mapkbp1, flnc, kif28, hnf1b, hsdl1, cyp4b1.5, lrp5, LOC101734556, atf1, hsd17b12, alg5, cyp4b1.2, nphp4, slc4a2, crb2,
panx1, xylt2, arl3, LOC116407811, cc2d2a, dnajb11, tulp3, pparg, tmem218, ift88, dll4, LOC116407732, xpnpep3, LOC100496172, kif3a, nek8, umod.3, ptma, glis2, cep164, LOC101731793, stam2, pkd1l3, ptgs2, tmem107,
agt, sod1, invs, cyp4b1.6, fos, epas1, iqcb1, pkd2, stam, cntrl, LOC101735025, ptgs1, lrp2, nek1, hsd17b3, dcdc2, pkd2l1, c3, tmem216, LOC101734627, nos3, tbx18, cftr, nphp4.2, LOC100492134,
LOC100492966, stat6, mmp1, wdr19, LOC100497914, ptgds, sclt1, LOC116409534, itga8, gpbar1, timp1, LOC116407812, pitx2, nphp3, LOC116407810, mks1, anks6, eln1, znf423, ace, LOC101734099, cd14, ganab, cdkn1a, itf54,
aqp1, ahi1, cep83, LOC108646250, cdc25a, hif1a, cfb, slc41a1, rps6kb1, inpp5e
